microRNA set: CEBPD
Species: Homo sapiens
Database: miEAA, miRTarBase mature

microRNAs (28):
hsa-miR-103a-2-5p hsa-miR-1228-3p hsa-miR-122b-5p hsa-miR-135a-5p hsa-miR-140-5p hsa-miR-203b-5p hsa-miR-3137 hsa-miR-323a-5p hsa-miR-3668 hsa-miR-421 hsa-miR-4426 hsa-miR-4433a-3p hsa-miR-4460 hsa-miR-455-3p hsa-miR-4645-5p hsa-miR-4647 hsa-miR-4662b hsa-miR-4673 hsa-miR-4709-5p hsa-miR-4727-3p hsa-miR-4999-3p hsa-miR-6516-5p hsa-miR-6718-5p hsa-miR-6814-3p hsa-miR-6872-5p
hsa-miR-876-3p hsa-miR-95-3p hsa-miR-98-5p
